Organism: Homo sapiens
Source: Enrichr library UK Biobank GWAS v1
Set type: genes mapped to variants associated with a trait
Resource: https://www.ukbiobank.ac.uk/tag/gwas/

Genes (27):
- HLA-B (major histocompatibility complex, class I, B)
- TMEM106B (transmembrane protein 106B)
- ZNF318 (zinc finger protein 318)
- NLGN1 (neuroligin 1)
- MDGA2 (MAM domain containing glycosylphosphatidylinositol anchor 2)
- HLA-DQB1 (major histocompatibility complex, class II, DQ beta 1)
- POU5F1 (POU class 5 homeobox 1)
- CLIC1 (CLIC family member 1)
- EBF1 (EBF transcription factor 1)
- FGF5 (fibroblast growth factor 5)
- HECTD4 (HECT domain E3 ubiquitin protein ligase 4)
- PHOSPHO1 (phosphoethanolamine/phosphocholine phosphatase 1)
- GSDMB (gasdermin B)
- ZC3HC1 (zinc finger C3HC-type containing 1)
- ATXN2 (ataxin 2)
- FOXP2 (forkhead box P2)
- TSC22D2 (TSC22 domain family member 2)
- UBE2D3 (ubiquitin conjugating enzyme E2 D3)
- EMSY (EMSY transcriptional repressor, BRCA2 interacting)
- OLFM4 (olfactomedin 4)
- HELZ2 (helicase with zinc finger 2)
- HEXIM1 (HEXIM P-TEFb complex subunit 1)
- AAGAB (alpha and gamma adaptin binding protein)
- RAD50 (RAD50 double strand break repair protein)
- NEGR1 (neuronal growth regulator 1)
- TEF (TEF transcription factor, PAR bZIP family member)
- HLA-DQA1 (major histocompatibility complex, class II, DQ alpha 1)

Set: Number of self-reported non-cancer illnesses 135
